MKX (mohawk homeobox)
Homo sapiens, ChEA3 tissue library, lung

Content: genes co-expressed with the factor in samples of this tissue

Co-expressed genes (300):
RP11-160N1.11, RP11-374M1.9, RPL7L1P2, RP11-690C23.3, RPS4XP9, MTCO1P6, RP11-9L18.2, FTLP4, FOXE3, GLRB, ANKRD53, RP1-200G19.1, HMGN1P11, PRAC2, RP11-585F1.8, DYNLL1P6, RP11-1H15.1, PRSS33, KRT18P45, RP11-1081K18.1, CNTNAP3P5, RP11-728C8.1, RP11-3K24.1, CTD-2550O8.7, RP11-615I16.1,
RPL30P5, RP11-271K11.5, ATP5MC1P4, IGSF23, SIX6, RPS10P2, BRCC3P1, RP11-129H15.4, LYPD6, TUBB4AP1, PXDNL, LKAAEAR1, ZNF705EP, KIF24, RP4-590F24.1, CTD-2108O9.4, ANKMY2, RP11-792A8.3, RP11-3K16.1, USP1, TRIB3, EIF4A1P7, RP11-182I10.1, PLK4, RPL18AP7,
PANK3, DCAF12L1, NSD2, AC005077.7, RAC1P5, RP11-49I11.3, CIBAR1P1, ERGIC3, PSMC1P11, CCDC110, TRIM64B, HELT, GJC3, PITX2, TCF19, COX6CP16, NUSAP1, LA16C-360H6.2, KRT18P38, CENPQ, ZNF473, SPATA9, OR2H2, CDH24, SEPHS1,
KRT18P13, NEMP1, MYBL2, SNRPCP2, KRT28, ASNS, HMGB3P10, CNTNAP3P1, RFXANK, ANKRD24, KIF15, RP11-157F20.1, RP11-57C19.2, AC079807.1, ZNF285BP, VCX, FEN1, TMEM183AP1, AP002530.2, KMT5A, ARFIP2, RPSAP14, E2F1, C9orf43, RBBP8,
UBA52P6, ACTL6A, CFAP20DC, RP11-637O19.3, ERMARD, RAB23, CALML4, IFT46, DAZAP2P1, HOXD13, RP11-119D9.4, VGLL2, E2F7, ZNF833P, DTL, TUBB2B, IQCH, XPOT, DRC11, RPL21P106, H3C9P, ADH5, MTHFD2, RPL7P36, EEF2,
RP11-38J22.2, CCDC181, PHLDA2, PTMAP3, ZNF367, SRPRB, WI2-2334D6.1, IP6K3, OR2H5P, TMEM237, CDK2, MARS1, RBL1, HMGN1P13, NUP85, CTD-2218G20.1, RP11-463D19.2, FAM111A, UTS2R, RAC3, RP11-529K1.3, PRDX2, CKAP2L, HMGB1P4, LARS1,
PPP1R36, DHX30, RP11-434J24.2, TCEAL9, RAD17, AL022345.7, ZWINT, NPIPA5, HMGN5, TFAP2B, ADH5P4, RP11-381E24.1, CSTF2, RPLP0, RP11-281O15.7, IARS1, ZNF232, C8orf88, RP11-49I11.2, PRC1, MIER3, ZFP91, DLX5, CTNNA1, RP11-66N11.6,
CIPC, NARS1, PCDHB19P, MCM2, NEK11, BLACE, RP11-488L18.6, SHMT2, NCAPG, CTD-2367A17.1, SEPTIN8, FOXM1, MED20, CDC25A, LMNB2, DIRAS1, COL2A1, CDC7, ZNF519P4, MSX2, TEFM, RPS26P4, MKI67, MTNAP1, EIF4A2P3,
RPRD1A, PSMA2P3, TMEFF2, PPIAL4C, DEFB1, PCDH19, YIPF5, DCAF13P1, TMX2P1, LRIT3, MTCYBP7, SPIRE1, POU2AF3, GNA11, TUBB, PCDHB10, RPL7P50, RP11-188I24.1, RP11-411B10.8, ETF1, DMRTA2, VN1R42P, AAR2, AL022345.10, ZNF214,
CHAF1A, HMGB2, AC017104.4, MTA2, RFC4, RPL7P51, BMS1P15, PSAT1, POGLUT3, ZNF229, HSPA13, AC027612.3, KCTD14, MSL3B, TMEM106C, UCK1, AC114776.1, MGME1, C19orf73, NUP188, GPR62, FOXI1, TRAM2, CRACD, AC002069.5,
LMNB1, RNF25, RP11-34P13.16, CYCSP55, H1-4, LIN54, GRPEL2, TIGD4, CDCA5, SV2A, CENPL, C1QTNF2, RGS21, KIF20A, ASF1B, LL0XNC01-240C2.1, RP3-365I19.2, NUF2, MORF4L2, ENKD1, DUSP14, DRC10, SZRD1, INTS12, PARP2,
MASTL, DHFR, LIN9, FAM111B, CBS, ZNF815P, GAS1, SRRM5, SCOC, AMY2A, HMGCR, YBX1, NABP2, SLBP, AP001331.1, PHB1P6, ADAMTS3, PHGDH, RPS15AP36, RP11-565J7.1, GTF3C4, GPSM2, SUCLA2, SOX4, CCHCR1
